# antiporter activity

Organism: Escherichia coli K-12
Source: Gene Ontology annotations
Aspect: molecular function
Evidence codes: IBA biological aspect of ancestor; IDA direct assay; IEA electronic annotation; ISO sequence orthology; ISS sequence or structural similarity

Enables the active transport of a solute across a membrane by a mechanism whereby two or more species are transported in opposite directions in a tightly coupled process not directly linked to a form of energy other than chemiosmotic energy. The reaction is: solute A(out) + solute B(in) = solute A(in) + solute B(out).

Genes annotated directly (7):
- cadB (lysine:cadaverine antiporter): enables, ISO PMID:1556085
- emrE (multidrug/betaine/choline efflux transporter EmrE): enables, IDA PMID:7896833; IBA
- gadC (L-glutamate:4-aminobutyrate antiporter): enables, ISS PMID:8682809
- gdx (guanidinium exporter): enables, IDA PMID:29507227; IBA
- mdtI (multidrug/spermidine efflux pump membrane subunit MdtI): enables, IBA
- mdtJ (multidrug/spermidine efflux pump membrane subunit MdtJ): enables, IBA
- mdtK (multidrug efflux pump MdtK): enables, IDA PMID:12615854; IEA

Genes annotated directly: enables, IEA (11):
- ybaL (putative transporter YbaL)
- nhaA (Na(+):H(+) antiporter NhaA)
- yjcE (putative transporter YjcE)
- nhaB (Na(+):H(+) antiporter NhaB)
- clcA (chloride:H(+) antiporter ClcA)
- dinF (DNA damage-inducible protein F)
- yeeO (FMN/FAD exporter)
- cvrA (putative K(+):H(+) antiporter)
- kefC (K(+) : H(+) antiporter KefC)
- kefB (K(+) : H(+) antiporter KefB)
- fieF (Zn(2(+))/Fe(2(+))/Cd(2(+)) exporter)

Complexes and other annotated entities (1):
- MdtIJ spermidine export complex: enables, IDA PMID:18039771

Further genes annotated to more specific terms (17):
- adiC (arginine:agmatine antiporter)
- bcr (multidrug efflux pump Bcr)
- caiT (L-carnitine:gamma-butyrobetaine antiporter)
- chaA (Na(+)/K(+):H(+) antiporter ChaA)
- dcuA (C4-dicarboxylate transporter DcuA)
- dcuB (anaerobic C4-dicarboxylate transporter DcuB)
- dcuC (anaerobic C4-dicarboxylate transporter DcuC)
- glpT (sn-glycerol 3-phosphate:phosphate antiporter)
- mdfA (multidrug efflux pump MdfA/Na(+):H(+) antiporter/K(+):H(+) antiporter)
- mdtM (multidrug efflux pump/bile salt:H(+) antiporter/Na(+):H(+) antiporter/K(+):H(+) antiporter)
- narK (nitrate:nitrite antiporter NarK)
- potE (putrescine transporter PotE)
- ttdT (L-tartrate:succinate antiporter)
- uhpC (inner membrane protein sensing glucose-6-phosphate)
- uhpT (hexose-6-phosphate:phosphate antiporter)
- ydgI (putative arginine:ornithine antiporter)
- yrbG (putative transport protein YrbG)

Identifier: GO:0015297
Synonyms: countertransporter activity; exchange transporter activity; solute:solute antiporter activity
Parent terms: is a secondary active transmembrane transporter activity
Child terms with annotated genes: solute:inorganic anion antiporter activity (5); succinate:fumarate antiporter activity (3); putrescine:ornithine antiporter activity (1); tartrate:succinate antiporter activity (1); arginine:ornithine antiporter activity (1); arginine:agmatine antiporter activity (1); lysine:cadaverine antiporter activity (1); (R)-carnitine:4-(trimethylammonio)butanoate antiporter activity (1); metal cation:monoatomic cation antiporter activity (12)
